Organism: Mus musculus
Source: miEAA, miRBase Seed family mature

microRNAs (1):
mmu-miR-3082-3p

microRNA set: ACAUGGC
